Organism: Homo sapiens
Source: Harmonizome dataset GO Biological Process Annotations 2015
Set type: biological process

Genes (20):
- BCS1L (BCS1 ubiquinol-cytochrome c reductase complex chaperone)
- COX15 (cytochrome c oxidase assembly factor COX15)
- UQCC2 (ubiquinol-cytochrome c reductase complex assembly factor 2)
- SLC25A33 (solute carrier family 25 member 33)
- CYBA (cytochrome b-245 alpha chain)
- COA3 (cytochrome c oxidase assembly factor 3)
- COX14 (cytochrome c oxidase assembly factor COX14)
- UQCC1 (ubiquinol-cytochrome c reductase complex assembly factor 1)
- TIMM21 (translocase of inner mitochondrial membrane 21)
- COX10 (cytochrome c oxidase assembly factor heme A:farnesyltransferase COX10)
- SCO2 (synthesis of cytochrome C oxidase 2)
- CHCHD5 (coiled-coil-helix-coiled-coil-helix domain containing 5)
- TTC19 (tetratricopeptide repeat domain 19)
- MT-CO3 (mitochondrially encoded cytochrome c oxidase III)
- SURF1 (SURF1 cytochrome c oxidase assembly factor)
- COX18 (cytochrome c oxidase assembly factor COX18)
- SCO1 (synthesis of cytochrome C oxidase 1)
- COX19 (cytochrome c oxidase assembly factor COX19)
- COA1 (cytochrome c oxidase assembly factor 1)
- COX11 (cytochrome c oxidase copper chaperone COX11)

Set: cytochrome complex assembly
The aggregation, arrangement and bonding together of a cytochrome complex. A cytochrome complex is a protein complex in which at least one of the proteins is a cytochrome, i.e. a heme-containing protein involved in catalysis of redox reactions. (Gene Ontology, GO_0017004)
Link: http://amigo.geneontology.org/amigo/term/GO:0017004
